GO term: negative regulation of B cell apoptotic process
Species: Danio rerio
Database: Gene Ontology annotations
Description: Any process that stops, prevents, or reduces the frequency, rate, or extent of B cell apoptotic process.
Identifier: GO:0002903
Synonyms: down regulation of B cell apoptosis; down-regulation of B cell apoptosis; downregulation of B cell apoptosis
Parent terms: is a regulation of B cell apoptotic process; is a negative regulation of lymphocyte apoptotic process
Regulates: negatively regulates B cell apoptotic process
Aspect: biological process
Evidence codes: ISS sequence or structural similarity

Genes annotated directly (1):
- aurkb (aurora kinase B): involved in, ISS
